dme-let-7
Drosophila melanogaster, miRecords validated targets

Validated targets (3):
- ab (abrupt): PMID 15943864
- aop (anterior open): PMID 16377567
- DptA (Diptericin A): PMID 20798594
